Organism: Caenorhabditis elegans
Source: WormCat

Genes (10):
acd-3, acd-4, acd-5, degt-1, del-10, del-6, del-8, del-9, delm-1, delm-2

Category: Transmembrane transport: acid sensing
